Organism: Homo sapiens
Source: ChEA3 tissue library, skin
Content: genes co-expressed with the factor in samples of this tissue

Co-expressed genes (300):
CAPRIN1, ANKFY1, FGF2, CLTC, IPO7, SACS, CTC-571O20.1, ATP13A3, DNER, IPO5, TNPO1, IGHV1OR15-6, MRPL49P2, DDX6, DHX9, ZNF510, LRPPRC, HSPA8, XPO1, PDC, TFRC, RP11-622A1.1, MASTL, NUP205, COX6CP14,
RP11-62C3.8, ANKRD33, CBX8, UHMK1, MGAT5, NUP98, RP11-265B8.5, TLX2, BNIP3P24, DDX53, AGFG1, IL6STP1, RP11-431K24.2, KRTAP15-1, CYP2A13, NUFIP2, SUPT4H1P1, GNA13, ETF1P3, H2BP1, ANAPC1, RLIM, KLHL11, UBA2, RPS24P12,
G3BP1, UBE3C, LRRC58, TASOR2, RP11-384A12.1, SERPIND1, XPO4, IPO11, ACOD1, XRCC5, BLTP2, CNOT1, GEMIN5, AC109631.1, HSPA4, CCNE1, H2AC15, AGPS, NUP155, FRMD3, PPP1CC, PXT1, RP11-700P18.1, DHX15, CAND1,
RBM12, SPANXN4, H2AC21, H1-6, SMCHD1, MYO1H, RFWD3, PPIHP1, NDC1, DDB1, NEURL2, UTP18, RPL39P6, ICE1, RP11-445J14.1, CCT2, SRGN, EIF4A2P4, PICALM, NUP153, HEATR1, RNF182, AHCTF1, BNIP3P22, TRIP12,
AURKAP1, VDAC1P11, FOXD4L1, H2BC3, FBXW11, ASCC3, SLC45A3, ANKS6, TOP2A, TRBV11-3, PPM1AP1, HASPIN, H4C5, CLIC4, EIF4G2, AGPAT5, USP9X, AC096921.2, CHD8, RP11-541M12.3, ZNF749, RP11-252P18.1, ZNF887P, URB2, WDR82,
ERCC6L, H1-3, AC007041.2, DYNC1H1, PRKDC, SMG8, ZNF324B, CSE1L, PIK3C2A, H2AC4, UTP20, H1-2, MRPS30, RP13-26D14.2, NRIP1, DOCK4, TOPBP1, DTL, KPNB1, ZSCAN23, ZNF12, RBKS, CBX3, LIMD1, MMP3,
ANLN, CELF1, H3C12, IL1B, RP11-322D14.1, RPL31P60, AZIN1, PDS5A, RPS23P6, ZDHHC20, CENPI, CDC50A, CSTF2T, PRKD3, TMPO, POLR1A, NETO1, PCNX1, RP11-700F16.2, ENC1, RP11-37J13.1, FMNL3, ZNF460, CDC27, RP11-717K11.2,
NECTIN3, LRRC37A16P, KARS1P1, H2AC7, RP11-408I18.9, TMPOP2, GCNT2P1, PLCG1, H1-5, B4GALT6, BRIP1, EIF3B, HNRNPL, CLPB, SP3P, NEU3, H2BC14, POLR1B, CEP192, ADAR, RTL1, SPRED1, API5, PTPRJ, RNF169,
RP11-403I13.4, NLK, KLHL15, SF3B3, U51561.1, H2BC17, RP3-522J7.5, PIK3R4, HMMR, RELL1, XPO5, AFG3L2, MAPK1, YWHAQ, H3C2, VIRMA, UGGT1, RIMBP3, NUDCD1, GSPT1, AC013264.1, INTS8, CCT4, RBM14, MSH6,
H2BC10, H4C1, RANBP2, ETF1, H1-4, FAM20B, BUB1B, RP1-253B10.1, ICMT, RP1-131F15.2, RACGAP1, ARFGEF2, NCAPD3, NDUFA3P2, LSM12P1, ST6GAL1, PPIF, PBRM1, AVL9, MTOR, MLEC, EDDM3CP, HTR7P1, TRAPPC10, RP11-627K11.3,
ARHGAP19, NCBP1, ZNF697, RC3H2, PAIP1, SRSF1, KBTBD11, CTNNB1, CLASP2, CHD4, RIF1, RP11-667M19.4, H3C1, RP11-598P20.3, NSD1, RP11-737O24.3, CHST11, VCP, DAZL, H2BC11, BRCA2, STAG1, CDC25A, H4C6, USP24,
MDN1, DSCC1, RESF1, TBC1D1, OGFRL1, MTREX, CKAP5, TMED8, ADO, USP10, HAS2, RASSF8, SETDB1, ATM, CEBPZ, URB1, PIP4K2B, CCNA2, ZNF174, CDC6, CDCA2, FBXO28, H2BC4, ZNF805, POGK

Transcription factor: ZNF792 (zinc finger protein 792)
